hsa-miR-431-3p
Homo sapiens, DIANA-TarBase v9

Targets supported by HITS-CLIP (631):
AAMP, AATF, ABCA2, ABCE1, ABCG1, ACAP1, ACER3, ACTN1, ACTN4, ACTR3, ACTR3B, ADAMTSL2, ADAP1, ADAR, ADGRB3, ADGRF5, ADGRL1, ADSL, AFF2, AFF4, AFG2A, AGAP3, AGO4, AGTPBP1, AHCTF1,
AKAP6, AKAP9, AMD1, ANK2, ANKLE2, ANKRD17, ANKRD9, ANPEP, ANXA5, ANXA7, AP2A2, APBA1, APBA2, APOE, AQP1, ARAP2, ARF1, ARHGAP17, ARHGEF11, ARHGEF33, ARHGEF4, ARMCX2, ARSA, ASTN2, ATM,
ATP13A2, ATP1A3, ATP2B3, ATP6V0C, ATP6V1E1, ATP8A1, ATP8A2, ATP9A, ATRNL1, ATXN1, ATXN2L, B3GALT2, B3GAT1, BAIAP2, BANP, BCAP31, BCL2L2, BCL6, BHLHE40, BLOC1S1, BORCS5, BRAP, BRD10, BSN, BTG1,
C3orf80, C4B, C5orf24, CACNA2D1, CACNB4, CACTIN, CACUL1, CADPS, CAMK4, CAMSAP1, CANX, CAPZB, CARM1, CARS1, CBL, CBX4, CC2D1A, CCDC160, CDC42BPB, CDK5RAP2, CEBPZ, CEP170, CEP290, CEP350, CHAD,
CHD4, CHMP5, CHRM3, CHST1, CHST11, CKMT1B, CLCN6, CLPB, CLPTM1, CLTCL1, CLUH, CNNM4, CNOT6, COBL, COG1, COG6, COL3A1, COPA, CORO1C, COX19, CP, CPEB4, CPLX2, CPT1B, CREBBP,
CRTAP, CSNK1E, CUL4B, CYFIP2, CYP46A1, D2HGDH, DAAM1, DAAM2, DAGLA, DARS1, DCAF13, DCTN1, DCUN1D1, DCX, DDX1, DDX39A, DDX50, DEDD, DESI1, DGKG, DHRS7, DHX15, DHX30, DISP2, DKK3,
DLG2, DLG3, DLG4, DMAP1, DNAJC21, DNER, DNM3, DNMBP, DOCK1, DPY19L4, DPYSL4, DPYSL5, DRG1, DSCAM, DSP, DYNC1H1, DYRK1A, EDNRA, EDNRB, EDRF1, EFR3B, EIF2B1, EIF3D, EIF3G, EIF4ENIF1,
EIF4H, ELAPOR2, ELFN2, ELN, ELP2, EMX1, ENPP2, ENSG00000198211, ENSG00000228144, ENSG00000250424, ENSG00000251357, ENSG00000255330, ENSG00000256500, ENSG00000258311, ENSG00000260272, ENSG00000260836, ENSG00000267561, ENSG00000283189, ENSG00000284431, ENSG00000285130, ENSG00000285238, ENSG00000285505, ENSG00000285542, ENSG00000288520, ENSG00000288710,
ENSG00000289517, ENTPD4, ENTREP2, EP300, EPAS1, EPB41L3, EPHB3, EPHX1, EPM2AIP1, EPN3, EPS15L1, ERCC3, ERO1A, ESCO1, EVI5, EXOC6B, FAF2, FAM117B, FAM120A, FAM168B, FARS2, FBP1, FBXO42, FEM1B, FKBP8,
FLII, FOXO3, FSTL4, FURIN, G3BP2, GAA, GAB2, GALNT9, GAREM1, GARNL3, GARS1, GBE1, GDI1, GFM1, GFRA2, GIPC1, GJA1, GNA13, GNAI2, GNAO1, GNAS, GNB2, GNB4, GNB5, GOLGA3,
GON4L, GOT2, GPM6A, GPR155, GPR158, GPS1, GRIN1, HAPSTR2, HCN1, HDAC4, HDHD3, HECA, HERC1, HEY1, HLCS, HNRNPC, HNRNPUL2-BSCL2, HPCAL1, HPS5, HS2ST1, HSD17B10, HSPA1A, HSPA1B, HSPBP1, HTATIP2,
HTT, IFT74, IGF2R, IGSF22, INTS2, IPCEF1, IPO11, IPO13, IPO5, IPO7, IQSEC1, ITGB4, ITPR1, IVNS1ABP, JADE2, JAG2, JUNB, KALRN, KANK1, KCNH1, KHDC4, KHSRP, KIF13B, KIF1A, KIF20B,
KLC4, KLF12, KLF7, KLHDC2, KLHL36, KMT2C, KMT2D, KPNA1, KPNA6, KPNB1, LDLRAD3, LGALS3, LIFR, LIG4, LNPEP, LNX1, LNX2, LONP1, LONP2, LOX, LPCAT1, LRP1, LRP8, LRRC7, LSR,
LUC7L, MADD, MAGEH1, MAP1A, MAP3K20, MAP3K4, MAP3K5, MAP4, MARCKSL1, MCM3AP, MDH2, ME2, ME3, MED12, MED23, MET, METTL17, MFN2, MGRN1, MIF, MLLT1, MMADHC, MMS19, MRPL15, MRPS30,
MRTFA, MRTFB, MTCL3, MTO1, MTOR, MTSS2, MTURN, MTUS1, MYH10, MYH11, MYH9, MYL2, MYLK, MYO18A, MYO1E, MYO9B, NACC2, NAP1L4, NARS1, NAT10, NCAM1, NCKAP1, NCOR1, NDRG4, NEUROD6,
NF1, NFAT5, NFATC3, NFE2L1, NFIC, NFIX, NICN1, NIF3L1, NIN, NIPBL, NLK, NME6, NMNAT2, NOLC1, NPAT, NPEPPS, NPTN, NR3C1, NRP2, NRXN1, NT5DC3, NUMBL, NUP160, OBSCN, OBSL1,
OGDH, OSBP, OSBPL1A, OSBPL8, OSCP1, OSMR, PAFAH1B1, PAIP2, PAK5, PALS2, PAM, PARK7, PARM1, PATL1, PCBP1, PCDH19, PCM1, PCNX1, PDE2A, PDE4D, PDIA4, PDS5B, PDZD2, PDZRN3, PEX5L,
PFKFB2, PGM3, PHACTR3, PHAF1, PHAX, PHC3, PHLDB1, PHYHIPL, PHYKPL, PITPNM2, PLA2G6, PLAA, PLCE1, PLEKHA6, PLP1, PLS3, PLXNA1, PLXNA2, PLXNC1, PNLIPRP1, PNLIPRP2, POLR2B, POLR3H, POMK, POU3F3,
PPFIA1, PPP1R18, PPP1R3F, PPP2R1A, PPP2R2C, PPP2R3A, PPP4R4, PPP5C, PRDX1, PRICKLE1, PRKAG1, PRKDC, PRORP, PRPF8, PRR12, PRRC2B, PRUNE2, PSD2, PSIP1, PSMB2, PSMC6, PSMD13, PSMD2, PSME4, PTPN21,
PTPRF, PTPRN, PTPRZ1, PXDN, PYGB, R3HDM2, RABEPK, RABGAP1, RAN, RAP1A, RASA2, RASGRP1, RASSF3, RAVER1, RBBP7, RBM17, RBM5, RCAN2, RDX, REEP1, RELA, RGMB, RHOT1, RIMS4, RNF150,
RNF20, ROCK2, RPAP2, RPL11, RPS17, RRAGD, RRN3, RSU1, RYR2, SACM1L, SARS1, SBNO2, SCAF8, SCG2, SCN1B, SDC3, SDF4, SDK2, SEC23B, SEC24D, SECISBP2L, SEPTIN8, SF3B3, SH3GLB1, SIAH2,
SIN3A, SLAIN2, SLC12A5, SLC1A4, SLC20A1, SLC25A14, SLC25A25, SLC26A2, SLC39A14, SLC44A2, SLC6A12, SLC75A1, SLCO4A1, SMARCA5, SMARCC2, SND1, SNTG1, SNX19, SORT1, SP1, SPTAN1, SPTBN1, SPTBN4, SRC, SRRM2,
SSH2, ST6GALNAC5, ST8SIA5, STK35, STT3B, STXBP5, SUPT16H, SURF4, SYNE1, SYNRG, SYT13, SYT17, TADA3, TAF6, TAFA5, TBC1D15, TBC1D24, TBC1D25, TCERG1, TCP1, TENM3, THBS1, THOC2, THOP1, THSD7A,
TIE1, TMBIM4, TMEM106A, TMEM163, TMEM185A, TMOD2, TNPO2, TNPO3, TNRC6B, TNS3, TOR1AIP1, TPCN1, TPTEP2-CSNK1E, TSTD2, TTC28, TUBB4B, TULP3, TUSC1, UBE2O, UBL3, UBR4, UFD1, ULK1, UNC93B1, USP1,
USP31, USP33, USP37, USP7, USP9X, USP9Y, VCP, VIRMA, VPS4A, VWF, WASF2, WDTC1, WIPI2, XPO7, XYLT1, YDJC, YEATS2, YJU2B, ZBTB16, ZBTB20, ZBTB4, ZBTB43, ZBTB7A, ZBTB7C, ZC3H11B,
ZCRB1, ZFP36, ZFYVE1, ZNF318, ZNF423, ZNF654
